aldosterone-producing adenoma with seizures and neurological abnormalities
Homo sapiens, GenCC gene-disease validity submissions

Identifier: MONDO:0014200

Genes (1):
- CACNA1D (calcium voltage-gated channel subunit alpha1 D): moderate (autosomal dominant, Ambry Genetics); definitive (autosomal dominant, Illumina) PMID:11031246 PMID:23913001; strong (autosomal dominant, Labcorp Genetics (formerly Invitae)) PMID:10929716 PMID:23913001; strong (autosomal dominant, G2P) PMID:23913001
